ZXDA (zinc finger X-linked duplicated A)
Homo sapiens, TFLink, small- and large-scale evidence

Targets (1):
CDKN2A
